GO term: chemosensory behavior
Species: Mus musculus
Database: Gene Ontology annotations
Description: Behavior that is dependent upon the sensation of chemicals.
Identifier: GO:0007635
Synonyms: behavioral response to chemical stimulus; behavioural response to chemical stimulus; chemosensory behaviour
Parent terms: is a behavior; part of response to chemical
Child terms with annotated genes: olfactory behavior (16); behavioral response to chemical pain (5)
Aspect: biological process
Evidence codes: IBA biological aspect of ancestor; IDA direct assay; IMP mutant phenotype; TAS traceable author statement

Genes annotated directly (6):
- Mrgprx1 (MAS-related GPR, member X1): acts upstream of or within, IDA PMID:23000623
- Taar4 (trace amine-associated receptor 4): involved in, IMP PMID:23624375; IBA
- Prkce (protein kinase C, epsilon): acts upstream of or within, TAS PMID:11606660
- Prkcg (protein kinase C, gamma): acts upstream of or within, IMP PMID:11606660
- Mrgpra3 (MAS-related GPR, member A3): acts upstream of or within, IDA PMID:23000623
- Scn11a (sodium channel, voltage-gated, type XI, alpha): involved in, IMP PMID:30395542

Further genes annotated to more specific terms (20):
- Adam11 (a disintegrin and metallopeptidase domain 11)
- Adcy3 (adenylate cyclase 3)
- Atp6v1b1 (ATPase, H+ transporting, lysosomal V1 subunit B1)
- Bbs1 (Bardet-Biedl syndrome 1)
- Cfap69 (cilia and flagella associated protein 69)
- Chd7 (chromodomain helicase DNA binding protein 7)
- Drd4 (dopamine receptor D4)
- Gjb4 (gap junction protein, beta 4)
- Grin1 (glutamate receptor, ionotropic, NMDA1 (zeta 1))
- Gucy2d (guanylate cyclase 2d)
- Lmx1a (LIM homeobox transcription factor 1 alpha)
- Lmx1b (LIM homeobox transcription factor 1 beta)
- Mup20 (major urinary protein 20)
- Ntrk1 (neurotrophic tyrosine kinase, receptor, type 1)
- P2rx3 (purinergic receptor P2X, ligand-gated ion channel, 3)
- Scn9a (sodium channel, voltage-gated, type IX, alpha)
- Shank1 (SH3 and multiple ankyrin repeat domains 1)
- Tpbg (trophoblast glycoprotein)
- Ubr3 (ubiquitin protein ligase E3 component n-recognin 3)
- Wfs1 (wolframin ER transmembrane glycoprotein)
